Gene list: genes are essential to regulate o-glcnac
Species: Homo sapiens
Database: Enrichr library Enrichr Users Contributed Lists 2020
Set type: gene lists contributed by users
Resource: https://maayanlab.cloud/Enrichr

Genes (1724):
A4GNT, AADAC, AASS, ABCA4, ABCA5, ABCA9, ABCB7, ABCB8, ABCC10, ABCC4, ABCG1, ABHD1, ABHD15, ABHD16B, ABT1, ACADM, ACADSB, ACBD6, ACKR5, ACR, ACSL1, ACSL5, ACSS3, ACTA2, ACTL7B,
ACTN4, ACTR10, ACTR1B, ACTRT3, ACVR1C, ADAM10, ADAM19, ADAMTS17, ADAMTS18, ADAMTS20, ADAMTS7, ADAP1, ADCY1, ADD1, ADIPOR1, ADNP, ADO, ADRA2B, AFF4, AGA, AGBL2, AGMAT, AGO2, AGPAT5, AGTR1,
AHSA1, AIMP1, AKT1, AKT1S1, ALDH2, ALDH3A2, ALDH4A1, ALG14, ALG6, ALG9, ALOX15, AMDHD1, AMZ1, ANAPC16, ANAPC7, ANKDD1A, ANKDD1B, ANKRA2, ANKRD11, ANKRD13A, ANKRD13B, ANKRD28, ANKRD35, ANKRD45, ANO4,
ANO5, ANTXR2, ANXA5, ANXA6, APBB3, APOBEC2, APOO, APPL1, AQP1, AQP4, AQP6, ARF5, ARGLU1, ARHGAP17, ARHGAP8, ARHGDIG, ARHGEF10L, ARHGEF17, ARHGEF33, ARID3B, ARID5B, ARIH2, ARK2C, ARL10, ARL3,
ARL4A, ARL6IP1, ARL6IP6, ARMC6, ARMCX1, ARMCX3, ARRB2, ARSK, ASB11, ASB16, ASB2, ASB6, ASH2L, ASPH, ATF2, ATF4, ATF5, ATF7IP2, ATG12, ATG3, ATOH7, ATOH8, ATP2B1, ATP6V0A1, ATP8B1,
B3GALT4, B3GALT6, B3GNT7, B4GALT3, BAAT, BACE2, BAD, BAG3, BAHCC1, BATF2, BBIP1, BCAN, BCAT1, BCHE, BCL2, BCL2L1, BCL2L12, BCL7C, BCL9, BCS1L, BEST1, BIK, BIRC5, BIRC8, BLMH,
BMI1, BMP1, BMP2K, BMP7, BNIP2, BOD1L1, BOLL, BORCS8-MEF2B, BRD3, BRD8, BRI3, BROX, BRPF1, BSX, BTBD17, BTBD7, BTBD8, BUB1, BUB3, C1QL4, C2CD2, CA12, CACTIN, CADM2, CALCOCO2,
CAPN15, CAPN3, CAPZA3, CARD9, CASP1, CASP6, CASP7, CATSPERG, CC2D2A, CCDC107, CCDC121, CCDC122, CCDC127, CCDC15, CCDC154, CCDC179, CCDC22, CCDC25, CCDC30, CCDC9, CCDC93, CCKBR, CCL18, CCL3, CCL3L1,
CCL3L3, CCNA1, CCNA2, CCNH, CCNT2, CCNY, CCT8, CD226, CD274, CD68, CD86, CDC42EP4, CDC50B, CDCA3, CDH17, CDH26, CDH4, CDIPT, CDK16, CDK3, CDR2, CDT1, CDX4, CEACAM1, CEACAM21,
CEACAM5, CEACAM6, CEACAM7, CELA2A, CELA2B, CELF4, CENPM, CENPQ, CENPW, CEP250, CEP290, CEP41, CEP70, CER1, CES3, CETN2, CFL2, CGNL1, CHCHD7, CHKA, CHN1, CHRNA3, CHRNA9, CHRNG, CHST15,
CHST3, CHST5, CHST6, CHTF18, CIMAP1A, CISD3, CLCN7, CLCNKA, CLCNKB, CLDN11, CLDN22, CLEC11A, CLEC4C, CLEC4F, CLN3, CLNS1A, CLPB, CLPS, CLPX, CLSPN, CLTB, CMIP, CMTM3, CMTM4, CMTM6,
CNOT10, CNOT4, CNOT8, CNR1, CNTNAP2, CNTNAP5, COA4, COG4, COL17A1, COL20A1, COL25A1, COL4A3, COL8A2, COL9A3, COMMD10, COMMD3-BMI1, COMP, COMT, COMTD1, COPS2, COPZ1, COQ2, COQ7, COX15, COX17,
COX18, COX7A2L, CPA5, CPA6, CPB1, CPLX1, CPOX, CPXM1, CRABP2, CRADD, CRHBP, CRYAA, CRYBB3, CRYGA, CSDC2, CSDE1, CSH1, CSH2, CSHL1, CSNK1G1, CSRNP3, CST9, CST9L, CST9LP1, CSTF2,
CTAGE1, CTAGE15, CTAGE4, CTAGE6, CTAGE8, CTAGE9, CTBP2, CTDP1, CTNNA1, CTNS, CUL5, CUTA, CWF19L2, CXCL10, CXXC4, CYFIP1, CYLC2, CYP26C1, CYP3A43, CYP3A5, CYP4F3, CYTH1, DAG1, DBH, DBI,
DBN1, DBP, DBR1, DCAF11, DCDC2, DCLRE1C, DDIT3, DDX1, DDX18, DDX19A, DDX20, DDX27, DDX42, DDX51, DDX60, DEFA5, DEFB110, DEPDC1B, DERA, DESI1, DHDH, DHRS4, DHRS4L1, DHRS4L2, DHX34,
DHX37, DHX9, DLGAP4, DLX6, DMBX1, DMD, DMP1, DMTF1, DNAJA3, DNAJB3P, DNAJC30, DNASE1L3, DNMBP, DOT1L, DPEP3, DPH3, DPH3P1, DPM2, DPP3, DSCAML1, DSTN, DTNB, DUOXA1, DUOXA2, DUSP16,
DUSP2, DVL2, DYNAP, DYNC1LI1, DYRK3, EBF2, ECSCR, EDEM1, EEFSEC, EFNA1, EFTUD2, EHBP1L1, EID2B, EIF1AX, EIF1AY, EIF2S1, EIF3D, EIF3E, EIF3K, EIF4E, ELAC2, ELAVL4, ELK3, ELMO3, EMILIN2,
ENAM, EPHB4, EQTN, ERCC6, ERGIC3, ERMARD, ERMN, ESCO1, ESR1, ETV2, EXOG, FAAH, FABP1, FAM111A, FAM120C, FAM13C, FAM171A2, FAM193A, FAM222A, FAM229B, FAM25A, FAM25C, FAM25G, FAM32A, FAM3D,
FAM76B, FAM78A, FAM81A, FAXC, FAXDC2, FBLN2, FBXO27, FBXO28, FBXO31, FBXO47, FCER2, FDPS, FDXACB1, FDXR, FEZ1, FGD3, FGF18, FGF8, FGFR4, FGL1, FGL2, FHL1, FIGLA, FIZ1, FKRP,
FLT4, FMOD, FNBP1, FOLR1, FOSL2, FOXA3, FOXD1, FOXD4, FOXD4L1, FOXD4L3, FOXD4L4, FOXD4L5, FOXD4L6, FOXI3, FOXO3, FOXQ1, FSCB, FSD2, FSIP2, FTCD, FTMT, FUCA2, FUT4, FUZ, FXYD1,
FZD6, GABPA, GABPB1, GABPB2, GABRA2, GABRA3, GABRA5, GABRR2, GADD45A, GALE, GALNT6, GANC, GAS2L2, GATA2, GATA5, GBX1, GDF1, GDPD1, GEMIN2, GFRA2, GGT1, GGT2P, GGT3P, GGTLC1, GGTLC2,
GGTLC3, GH1, GH2, GJA10, GJC2, GJC3, GJD4, GLG1, GLI3, GLP1R, GLYCTK, GNA15, GNB5, GNPDA2, GNPNAT1, GNRH1, GNS, GOT2, GP9, GPC6, GPHN, GPR151, GPR21, GPR52, GPSM2,
GPSM3, GPX5, GRAMD1C, GRHL3, GRIN1, GRM3, GRPEL1, GRXCR2, GSDMD, GSG1, GSR, GSTK1, GSTZ1, GSX1, GTF2B, GTF3C4, GTPBP1, GUK1, HAGHL, HAO1, HAP1, HARS2, HCRTR1, HDAC1, HDAC10,
HEATR5B, HEBP1, HECA, HES1, HES5, HEXIM1, HIBADH, HIBCH, HIGD1A, HINFP, HLA-DMB, HLF, HLX, HMGCL, HMX1, HNRNPA1, HNRNPA1L2, HNRNPA1L3, HNRNPH1, HOXA9, HOXB13, HOXB7, HOXC12, HOXC4, HOXC8,
HOXD10, HOXD3, HP1BP3, HPS5, HSD11B2, HSD17B10, HSD17B4, HSP90B1, HSP90B2P, HSPA8, HTRA2, HTRA3, HYDIN, ICAM1, ICMT, IDE, IER2, IFI35, IFNA1, IFNA10, IFNA13, IFNA14, IFNA16, IFNA17, IFNA2,
IFNA21, IFNA4, IFNA5, IFNA6, IFNA7, IFNA8, IFNL1, IFNL2, IFNL3, IFT56, IFT70A, IFT70B, IGDCC4, IGFBP3, IGLL1, IGLL5, IL12RB2, IL18, IL18RAP, IL36R, IL4, IL9, IMP4, INHBC, INPP4B,
INTS12, IQCE, IRAK3, IRF6, IRX3, ITGAM, ITGAV, ITGB1BP2, ITGB6, ITPKA, ITPR1, ITPRIPL2, JAK2, JAKMIP1, KAT7, KATNAL1, KCNA10, KCNA6, KCNJ15, KCNJ3, KCNK10, KCNK6, KCTD9, KDM1B, KDM5C,
KHDRBS3, KIAA1549, KIF16B, KIF20A, KIF3A, KIF9, KIFC3, KIR2DL1, KIR2DL2, KIR2DL3, KIR2DL4, KIR2DL5A, KIR2DL5B, KIR2DP1, KIR2DS1, KIR2DS2, KIR2DS3, KIR2DS4, KIR2DS5, KIR3DL1, KIR3DL2, KIR3DL3, KIR3DP1, KIR3DS1, KLB,
KLC4, KLF13, KLHDC10, KLHL18, KLHL2, KLHL22, KLHL29, KLHL3, KLHL4, KLK5, KLRB1, KLRC4-KLRK1, KLRG1, KLRK1, KPTN, KRT18, KRT19, KRT2, KRT8, KRTAP10-1, KRTAP10-10, KRTAP10-11, KRTAP10-12, KRTAP10-2, KRTAP10-3,
KRTAP10-4, KRTAP10-5, KRTAP10-6, KRTAP10-8, KRTAP10-9, KRTAP19-5, KRTAP2-1, KRTAP2-2, KRTAP2-3, KRTAP2-4, KRTAP20-2, KRTAP3-3, KRTAP4-11, KRTAP5-10, KRTAP5-2, KRTAP5-7, KRTAP9-2, KRTAP9-3, KRTAP9-4, KRTAP9-6, KRTAP9-7, KRTAP9-8, KRTAP9-9, LAGE3, LAMA4,
LAMC2, LATS2, LBR, LCE1B, LCE1C, LCE1E, LCE1F, LCE3A, LCE3B, LCE3C, LCE3D, LCE3E, LCMT1, LCMT2, LCN10, LCN6, LCN8, LDHB, LEAP2, LETMD1, LGALS3BP, LGI2, LHX1, LHX6, LIG1,
LILRA1, LILRA2, LILRA3, LILRA4, LILRA6, LILRB1, LILRB2, LILRB5, LIMS1, LIPC, LIPE, LIX1L, LMNB1, LMTK3, LONP1, LRAT, LRCH1, LRFN1, LRFN3, LRFN4, LRIF1, LRRC20, LRRC24, LRRC30, LRRC37A,
LRRC37A2, LRRC37A3, LRRC37B, LRRC38, LRRC59, LRRC8D, LRRFIP1, LRRK2, LRRN4, LRSAM1, LSM6, LTBP4, LURAP1, LY6G5C, LY9, LYPD3, LYPLA1, LYRM2, LYZL1, LYZL2, MADD, MAF, MAGED1, MAGOHB, MAN2B1,
MANBAL, MANEAL, MAP1B, MAP1S, MAP3K19, MAP3K8, MAP4K1, MAPK1IP1L, MAPK4, MAPK8IP3, MAST1, MAST4, MATN4, MB21D2, MCCC2, MCM9, MCUR1, MDFIC, MDN1, MEA1, MED24, MED6, MEF2B, MEGF6, METRN,
METTL6, MFRP, MGAT2, MGAT3, MIA2, MICALL2, MID1, MIF, MLF1, MLLT1, MLXIP, MLYCD, MMP21, MMP25, MOCS3, MOG, MON1B, MORN3, MPC2, MPEG1, MRFAP1, MRFAP1L1, MRI1, MROH6, MRPL32,
MRPL39, MRPL40, MRPL41, MRPL43, MRPS2, MRPS34, MRPS7, MSTO1, MT1X, MT2A, MTFR2, MTNR1A, MTSS1, MVD, MVP, MXRA8, MYCBP, MYH1, MYH13, MYL12A, MYL12B, MYLK, MYO15A, MYO3B, MZT1,
NAA15, NAA30, NAALAD2, NADSYN1, NAGK, NAP1L5, NAPG, NARS2, NBEA, NCAM2, NCAPD2, NCKIPSD, NCOA6, NCOA7, NDUFA3, NDUFAF3, NDUFAF7, NDUFB4, NEDD9, NEFM, NEK5, NELL2, NEO1, NETO2, NEU1,
NEU3, NEURL4, NEUROD6, NEUROG3, NEXN, NFATC2, NFIX, NFKBIL1, NFS1, NFYC, NGB, NGRN, NID2, NINL, NIPAL1, NISCH, NIT2, NKD1, NKX2-1, NOD2, NOL12, NOL3, NOL7, NOP14, NOP16,
NOP58, NOS3, NPAS1, NPAS2, NPAT, NPB, NPHP1, NPM1, NPPC, NPTX2, NPY4R, NPY4R2, NR0B1, NR2F6, NR3C1, NR5A2, NRGN, NRSN1, NRXN3, NSUN5, NSUN5P2, NT5C, NTN3, NTNG1, NTRK1,
NTS, NUCKS1, NUDT13, NUDT16L1, NUDT19, NUDT2, NUF2, NUPR1, NUSAP1, NUTM2A, NUTM2B, NUTM2D, NUTM2E, NUTM2F, NUTM2G, NWD1, NXF1, NXNL1, NXPH2, NXPH4, OAS1, OASL, OBP2A, OBP2B, OGDH,
OGFOD2, OLFM1, OLFM4, OLFML1, OLIG1, ONECUT1, OPRD1, OPRL1, OPTC, OR10G2, OR10H3, OR10H4, OR10J1, OR10J5, OR10T2, OR13A1, OR13C8, OR2AK2, OR2J1, OR2J2, OR2J3, OR4C45, OR4C46, OR4F15, OR51Q1,
OR51S1, OR52E2, OR52J3, OR52K1, OR52K2, OR56B1, OR5T1, OR6F1, OR7G3, OR8A1, ORC1, ORC4, ORC6, OSBPL6, OSBPL8, OSTM1, OTOA, OTOL1, OTP, OTUD1, OTUD5, OTUD6A, OXCT1, P4HA1, PABPC4,
PABPC5, PACS1, PAFAH1B3, PAK2, PANX1, PAQR6, PARD3B, PARD6B, PARP1, PATL1, PBK, PBXIP1, PCDHB13, PCDHB8, PCED1B, PCNA, PCNP, PDCD1, PDCD4, PDCD6, PDCD7, PDHA2, PDK2, PDS5A, PEF1,
PEG3, PELI1, PELI2, PEPD, PERP, PET117, PEX26, PFKP, PGAP1, PGAP3, PGPEP1, PGRMC1, PGRMC2, PHF2, PHLDB1, PHLDB3, PHPT1, PI16, PIGQ, PIK3C2B, PIK3CA, PILRB, PIM2, PIM3, PKD1,
PKLR, PKP3, PLA2G3, PLAGL2, PLCB4, PLCD3, PLEKHD1, PLEKHG2, PLEKHG3, PMPCA, PNCK, PNKP, PNMA5, PNN, PNPLA7, PODXL2, POFUT3, POLG2, POLR1D, POLR2G, POLR3K, POLRMT, POM121L2, PON3, POP7,
POSTN, POU6F2, PPARA, PPARG, PPAT, PPCDC, PPID, PPIE, PPIL3, PPM1F, PPP1CA, PPP1R12A, PPP1R15A, PPP1R26, PPP1R35, PPP1R3C, PPP2R1A, PPP2R5D, PPP4R2, PPRC1, PRDM6, PRDX1, PRELID1, PRKAA1, PRKCI,
PRKX, PRKY, PRL, PRLR, PRMT6, PROC, PROZ, PRPH2, PRR12, PRR5, PRR9, PRRX2, PRSS50, PRTG, PRTN3, PSCA, PSG1, PSG3, PSG4, PSG6, PSG7, PSG8, PSG9, PSIP1, PSMA6,
PSMB11, PSMB4, PSMB6, PSMB7, PSMC2, PSMC6, PSMG4, PTGDR2, PTGER1, PTGER3, PTGES2, PTGS1, PTH2, PTMS, PTPN14, PTPN22, PTPRB, PTPRE, PTPRH, PTPRK, PTPRT, PTRH1, PUF60, PURB, PUS10,
PVALB, PVRIG, PYGL, QDPR, QTGAL, R3HDML, RAB11A, RAB11FIP4, RAB13, RAB1B, RAB1C, RAB4B, RAB5C, RAB6A, RAB6C, RAB6D, RABGEF1, RABGGTA, RABL2A, RABL2B, RAC1, RAD17, RAD51AP2, RADIL, RALY,
RANBP10, RAPGEFL1, RASAL3, RASL10A, RB1CC1, RBFA, RBM15, RBM17, RBM18, RBM19, RBM33, RBM39, RBM44, RCC2, RDH13, REG3G, RELA, REPIN1, REPS1, RERE, RERG, REST, RETN, RFC1, RFX8,
RGL1, RGS20, RGS9, RHBDL2, RHEB, RHOQ, RHOXF1, RIF1, RIMKLA, RIMS3, RINL, RIOK1, RNASEL, RNF114, RNF128, RNF135, RNF139, RNF220, RNF223, RNF224, RNF4, RNF41, RNFT2, RP1L1, RPGRIP1,
RPGRIP1L, RPH3A, RPL12, RPL13, RPL21, RPL23, RPL27A, RPL37, RPL7L1, RPL9, RPP25, RPS15, RPS26, RPS26P11, RPS4X, RPS6, RPS6KA1, RPUSD1, RRM1, RUNX1, RYBP, RYK, S100A14, S100A7, S100A7A,
S100A7P3, S1PR2, SAG, SAMD10, SAMM50, SARDH, SART3, SASH3, SAT2, SAYSD1, SBF1, SCAND1, SCGB1C1, SCGB1C2, SCIMP, SCN10A, SCRIB, SCRN2, SEC22C, SEC61G, SEH1L, SELP, SELPLG, SENP6, SERPINC1,
SERPINE3, SERPINF1, SERTM1, SF3B4, SFR1, SFT2D3, SFTPA1, SFTPA2, SGIP1, SH2B3, SH3BGRL3, SH3GL2, SH3RF3, SH3TC1, SHARPIN, SHOC2, SHROOM3, SIAH1, SIK1, SIRPB1, SIRPG, SIX4, SLC12A7, SLC12A9, SLC13A1,
SLC14A2, SLC16A3, SLC1A2, SLC22A12, SLC22A17, SLC22A2, SLC22A5, SLC23A3, SLC25A13, SLC25A19, SLC25A24, SLC25A26, SLC25A37, SLC25A47, SLC29A1, SLC29A3, SLC2A13, SLC2A6, SLC30A5, SLC34A3, SLC35A2, SLC35B2, SLC35B3, SLC35B4, SLC35D1,
SLC35E1, SLC38A7, SLC39A3, SLC39A6, SLC52A1, SLC52A2, SLC6A19, SLC7A11, SLC7A13, SLC9A6, SLC9D1, SMARCB1, SMC1B, SMC3, SMDT1, SMG6, SMIM14, SMIM17, SMURF2, SNIP1, SNRPA, SNRPD1, SNRPD3, SNUPN, SNX18,
SOCS6, SORCS3, SOX15, SOX21, SOX3, SP140, SP140L, SPACA4, SPARCL1, SPATA3, SPATA32, SPINK5, SPINK7, SPINT4, SPP1, SPPL2C, SPRED1, SPRED3, SPSB2, SPTBN5, SRA1, SRC, SREK1, SRSF4, SRSF7,
SSH2, SSR4, SSX1, SSX2, SSX2B, SSX3, SSX4, SSX4B, SSX5, SSX6P, SSX7, SSX8P, SSX9P, ST3GAL2, ST7L, ST8SIA6, STAM, STK11IP, STK31, STK35, STK38, STMN3, STOML1, STON1, STON1-GTF2A1L,
STRN4, STX3, SUCO, SUN5, SVOP, SYCN, SYCP1, SYCP3, SYN2, SYPL2, SYT14, SYT6, SYT7, SYT8, SYTL3, SZT2, TAC4, TAF1A, TAF4, TAGLN3, TAL2, TANGO6, TARBP2, TAX1BP3, TBC1D22A,
TBC1D8, TBX1, TBX10, TBX4, TCAIM, TCEANC2, TCF3, TCHHL1, TDRD6, TEKTL1, TELO2, TENM2, TET1, TET3, TEX15, TEX19, TGIF2LX, TGIF2LY, TGM1, THAP3, THBS3, THOC3, THSD4, THUMPD2, THY1,
TIMM10, TIMM17B, TIMP1, TINF2, TIPARP, TLL1, TLL2, TM4SF19, TMA7, TMA7B, TMC1, TMC6, TMC8, TMED1, TMED2, TMED3, TMED9, TMEM120B, TMEM130, TMEM14B, TMEM14C, TMEM14DP, TMEM14EP, TMEM161A, TMEM167B,
TMEM17, TMEM178A, TMEM183A, TMEM183BP, TMEM233, TMEM237, TMEM258, TMEM39B, TMEM52, TMEM52B, TMEM54, TMEM59L, TMEM60, TMEM63C, TMEM8B, TMEM95, TMPPE, TMPRSS11B, TMTC4, TMX4, TNFRSF18, TNFRSF19, TNFSF14, TNFSF8, TNK1,
TNN, TNP1, TNPO3, TOMM20, TOMM20L, TOMM34, TOP1MT, TOPBP1, TOR2A, TOR3A, TP53I13, TPCN1, TPK1, TPM2, TPSG1, TPX2, TRA2A, TRA2B, TRAPPC1, TRAPPC4, TRAPPC5, TRAPPC9, TREH, TREML4, TRIM10,
TRIM11, TRIM16, TRIM16L, TRIM2, TRIM25, TRIM34, TRIM44, TRMT2A, TRMT6, TRO, TRPM5, TSC2, TSHZ2, TSHZ3, TSLIG3C, TSPAN13, TSPAN18, TSPAN7, TSPYL1, TSPYL6, TSR2, TTC36, TTLL11, TTLL3, TUBB,
TULP2, TUSC3, TXLNA, U2AF1, UBAC1, UBC, UBE2I, UBE2Q2, UBE4B, UBP1, UBR7, UBXN7, UCP1, UGT2B10, UGT2B11, UGT2B15, UGT2B17, UGT2B28, UGT2B4, UGT2B7, ULBP1, ULBP2, ULBP3, ULK2, UMPS,
UNC13B, UNC13D, UNC45A, UNCX, UPF3A, UPK1B, UPP1, URGCP, UROC1, USE1, USP25, USP4, USP45, UTP14A, UTP14C, UXT, VAC14, VAV2, VCAN, VGLL3, VLDLR, VMO1, VN1R17P, VN1R5, VOPP1,
VPS16, VPS25, VPS37B, VPS37D, VPS41, VTI1B, WAC, WBP2NL, WDR13, WDR17, WDR49, WDR53, WDR7, WDR72, WDR74, WDR77, WDR87, WDSUB1, WIF1, WIPF1, WNT2, WNT6, WNT7B, WRN, WTIP,
XAB2, XCL1, XCL2, XIAP, XPOT, XRCC5, YJEFN3, YTHDC2, YTHDF2, ZBTB1, ZBTB39, ZCCHC10, ZCCHC17, ZCCHC24, ZDHHC16, ZDHHC17, ZDHHC20, ZFAND3, ZFAND4, ZFP37, ZFP90, ZFPM2, ZFYVE19, ZFYVE28, ZMAT3,
ZNF121, ZNF280C, ZNF317, ZNF358, ZNF362, ZNF414, ZNF446, ZNF48, ZNF503, ZNF512B, ZNF551, ZNF580, ZNF582, ZNF593, ZNF609, ZNF703, ZNF746, ZNHIT2, ZNRF2, ZP3, ZRANB2, ZSCAN22, ZSCAN30, ZWILCH
